inorganic diphosphate transmembrane transporter activity (GO:0030504)
Homo sapiens, miEAA, GO Annotations indirect mature

microRNAs (21):
hsa-miR-106a-5p, hsa-miR-106b-5p, hsa-miR-1264, hsa-miR-17-5p, hsa-miR-20a-5p, hsa-miR-20b-5p, hsa-miR-335-5p, hsa-miR-3609, hsa-miR-3668, hsa-miR-3924, hsa-miR-4325, hsa-miR-4796-3p, hsa-miR-519a-3p, hsa-miR-519b-3p, hsa-miR-519c-3p, hsa-miR-519d-3p, hsa-miR-526b-3p, hsa-miR-548ah-5p, hsa-miR-7852-3p, hsa-miR-92a-3p, hsa-miR-93-5p
